GO term: GMP synthase (glutamine-hydrolyzing) activity
Species: Dictyostelium discoideum
Database: Gene Ontology annotations
Description: Catalysis of the reaction: ATP + XMP + L-glutamine + H2O = AMP + diphosphate + GMP + L-glutamate + 2H+.
Identifier: GO:0003922
Parent terms: is a carbon-nitrogen ligase activity, with glutamine as amido-N-donor
Child terms with annotated genes: GMP synthase activity (1)
Aspect: molecular function
Evidence codes: IEA electronic annotation; ISS sequence or structural similarity

Genes annotated directly (1):
- guaA (GMP synthetase): enables, IEA; ISS PMID:1885577
